Gene list: Infantile multisystem inflammatory disease
Species: Homo sapiens
Database: Enrichr library Rare Diseases AutoRIF Gene Lists
Set type: genes associated with a disease
Resource: https://amp.pharm.mssm.edu/geneshot/

Genes (23):
ADA, CAPS, CAPS2, CARD9, CASP1, CD2, CD40, CRK, CRP, DKK1, DOCK8, IL10, IL18, IL1RN, MALT1, MEFV, NLRC4, NLRP3, NOD2, PYCARD, STAT1, STAT3, TNF
